Disease: Neurofibromatosis type 1 due to NF1 mutation or intragenic deletion
Species: Homo sapiens
Database: Orphanet rare diseases and associated genes
Identifier: ORPHA:363700
Parent terms: is a Neurofibromatosis type 1

Associated genes (1):
- NF1 (neurofibromin 1): disease-causing germline mutation(s) (loss of function), PMID:20301288
